# cation-transporting ATPase complex

Organism: Sus scrofa
Source: Gene Ontology annotations
Aspect: cellular component
Evidence codes: IEA electronic annotation

Protein complex that carries out the reaction: ATP + H2O + cation(out) = ADP + phosphate + cation(in).

Genes annotated directly: part of, IEA (4):
- CHP2 (calcineurin like EF-hand protein 2)
- SLC9A1 (solute carrier family 9 member A1)
- SLC9A3 (solute carrier family 9 member A3)
- TESC (tescalcin)

Further genes annotated to more specific terms (44):
A0A287A846 A0A287AXL4 A0A287BA99 A0A4X1TX98 A0A5G2QGM6 ATP1A1 ATP1A2 ATP1A4 ATP1B1 ATP1B2 ATP1B3 ATP1B4 ATP4A ATP4B ATP6AP1L ATP6AP2 ATP6V0A1 ATP6V0A2 ATP6V0A4 ATP6V0B ATP6V0C ATP6V0D1 ATP6V0D2 ATP6V0E1 ATP6V0E2
ATP6V1A ATP6V1B1 ATP6V1B2 ATP6V1C1 ATP6V1C2 ATP6V1D ATP6V1E2 ATP6V1F ATP6V1G1 ATP6V1G2 ATP6V1G3 ATP6V1H FXYD1 PLN RNASEK SPAAR TCIRG1 VMA12 VMA22

Identifier: GO:0090533
Parent terms: is a ATPase dependent transmembrane transport complex
Child terms with annotated genes: potassium:proton exchanging ATPase complex (2); sodium:potassium-exchanging ATPase complex (10); proton-transporting V-type ATPase complex (32); calcium ion-transporting ATPase complex (1)
